Monophyllus redmani: curated Gene Ontology annotations
Source: UniProt-GOA
Evidence codes: ISS sequence or structural similarity

mitochondrial inner membrane (cellular component, GO:0005743)
- MT-CYB (Cytochrome b): located in, ISS
